Organism: Homo sapiens
Source: Probes & Drugs

Targets (8):
- ALDH1A1 (aldehyde dehydrogenase 1 family member A1): biochemical pActivity 4.42
- FFP: biochemical pActivity 4.35
- HTT (huntingtin): biochemical pActivity 6.5
- KMT2A (lysine methyltransferase 2A): biochemical pActivity 5.62
- LMNA (lamin A/C): biochemical pActivity 6.95
- MAPT (microtubule associated protein tau): biochemical pActivity 5.9
- MEN1 (menin 1): biochemical pActivity 5.62
- USP2 (ubiquitin specific peptidase 2): biochemical pActivity 5.15

Compound: FLUORESCEIN DIACETATE
